GO Biological Process Annotations 2025
Organism: Homo sapiens
Source: Harmonizome
curated annotations of genes with biological processes

## diphosphate metabolic process
The chemical reactions and pathways involving diphosphate, the anion or salt of diphosphoric acid. (Gene Ontology, GO_0071344)
Genes: PPA2

## retinoic acid catabolic process
The chemical reactions and pathways resulting in the breakdown of retinoic acid, one of the three components that makes up vitamin A. (Gene Ontology, GO_0034653)
Genes: CYP26A1, CYP26B1, CYP26C1, CYP2W1

## acylglycerol acyl-chain remodeling
Remodeling the acyl chains of an acylglycerol, through sequential deacylation and re-acylation reactions, to generate an acylglycerol containing different types of fatty acid acyl chains. (Gene Ontology, GO_0036155)
Genes: AWAT2, DGAT2L6, PNPLA2, PNPLA3

## regulation of gastrin-induced gastric acid secretion
Genes: SCT

## deoxyinosine metabolic process
Genes: PPY, XDH

## regulation of immunological synapse formation
Any process that modulates the frequency, rate or extent of immunological synapse formation. (Gene Ontology, GO_2000520)
Genes: CCR7, LGALS3, NEDD9

## regulation of hippocampal neuron apoptotic process
Genes: CX3CL1, CX3CR1, TREM2

## negative regulation of gliogenesis
Any process that stops, prevents, or reduces the frequency, rate or extent of gliogenesis, the formation of mature glia. (Gene Ontology, GO_0014014)
Genes: LOC102724023, NOTCH1, SIRT2, SOX11

## CTP metabolic process
The chemical reactions and pathways involving CTP, cytidine triphosphate. (Gene Ontology, GO_0046036)
Genes: CTPS1, CTPS2, ENTPD4, ENTPD7

## response to interleukin-13
Any process that results in a change in state or activity of a cell or an organism (in terms of movement, secretion, enzyme production, gene expression, etc.) as a result of an interleukin-13 stimulus. (Gene Ontology, GO_0035962)
Genes: ALOX15, SHPK

## cholecystokinin signaling pathway
The series of molecular signals generated as a consequence of cholecystokinin binding to a receptor on the surface of the cell, and proceeding with the activated receptor transmitting the signal to a heterotrimeric G-protein complex to initiate a change in cell activity. Ends with regulation of a downstream cellular process, e.g. transcription. (Gene Ontology, GO_0038188)
Genes: CCKAR, CCKBR

## desmosome disassembly
The controlled breakdown of a desmosome. A desmosome is a patch-like intercellular junction found in vertebrate tissues, consisting of parallel zones of two cell membranes, separated by an space of 25-35 nm, and having dense fibrillar plaques in the subjacent cytoplasm. (Gene Ontology, GO_0035921)
Genes: SNAI2

## positive regulation of peptidyl-cysteine S-nitrosylation
Any process that activates or increases the frequency, rate or extent of peptidyl-cysteine S-nitrosylation. (Gene Ontology, GO_2000170)
Genes: TXN2

## positive regulation of lipoprotein transport
Genes: APOE, PGRMC1, TMEM97

## nephron epithelium morphogenesis
The process in which the anatomical structures of the nephron epithelium are generated and organized. The nephron epithelium is a tissue that covers the surface of a nephron. (Gene Ontology, GO_0072088)
Genes: LHX1

## negative regulation of dendritic spine maintenance
Genes: APOE, FYN, GRIN2B, PRNP

## thyroid-stimulating hormone signaling pathway
The series of molecular signals generated as a consequence of thyroid-stimulating hormone (thyrotropin) binding to a cell surface receptor. The pathway proceeds with the receptor transmitting the signal to a heterotrimeric G-protein complex and ends with regulation of a downstream cellular process, e.g. transcription. (Gene Ontology, GO_0038194)
Genes: TSHR

## D-glucose import across plasma membrane
Genes: SLC2A1, SLC2A10, SLC2A3, SLC5A1, SLC5A2

## positive regulation of macrophage apoptotic process
Any process that activates or increases the frequency, rate or extent of macrophage apoptotic process. (Gene Ontology, GO_2000111)
Genes: CDKN2A, MEF2C, SIRT1

## regulation of COPII vesicle coating
Genes: MAPK15, PREB, SAR1A, SAR1B, SEC16A

## mitochondrial RNA modification
Any RNA modification that takes place in mitochondrion. (Gene Ontology, GO_1900864)
Genes: CDK5RAP1, METTL8, NSUN4, TRIT1

## dCTP catabolic process
Genes: DCTPP1

## glutamate catabolic process
The chemical reactions and pathways resulting in the breakdown of glutamate, the anion of 2-aminopentanedioic acid. (Gene Ontology, GO_0006538)
Genes: GAD1, GAD2, GLUL, GRID1, GRID2

## nephron tubule formation
The developmental process pertaining to the initial formation of a nephron tubule from unspecified parts. A nephron tubule is an epithelial tube that is part of the nephron, the functional part of the kidney. (Gene Ontology, GO_0072079)
Genes: PAX2, PAX8, SIX1, SOX8, SOX9

## beta-alanine biosynthetic process via 3-ureidopropionate
Genes: UPB1

## ureter morphogenesis
The process in which the anatomical structures of the ureter are generated and organized. The ureter is a muscular tube that transports urine from the kidney to the urinary bladder. (Gene Ontology, GO_0072197)
Genes: SOX8

## regulation of catecholamine metabolic process
Any process that modulates the frequency, rate or extent of the chemical reactions and pathways involving catecholamines. (Gene Ontology, GO_0042069)
Genes: CHRNB2, DRD4, HTR1A, NT5DC2, PRKN

## 1-phosphatidyl-1D-myo-inositol 4,5-bisphosphate biosynthetic process
Genes: PIP4K2A, PIP4K2B, PIP4K2C

## trypsinogen activation
The proteolytic processing of trypsinogen to the active form, trypsin. (Gene Ontology, GO_0032023)
Genes: CUZD1

## regulation of tetrapyrrole metabolic process
Genes: CLYBL

